Organism: Mus musculus
Source: Mouse Genome Informatics, Mammalian Phenotype annotations of single-gene genotypes

Genes whose perturbation gives this phenotype (8):
- aol: aol/aol PMID:9606425
- Fas (Fas cell surface death receptor): Fas<lpr>/Fas<lpr> PMID:309911
- Ids (iduronate 2-sulfatase): Ids<tm1Muen>/Y PMID:12572850
- Il6st (interleukin 6 signal transducer): Il6st<tm1Ard>/Il6st<tm1Ard> PMID:11457894
- Mmp9 (matrix metallopeptidase 9): Mmp9<tm1Tvu>/Mmp9<tm1Tvu> PMID:19364840
- Plat (plasminogen activator, tissue): Plat<tm1Mlg>/Plat<tm1Mlg> PMID:11891190
- Prg4 (proteoglycan 4 (megakaryocyte stimulating factor, articular superficial zone protein)): Prg4<tm1Mawa>/Prg4<tm1Mawa> PMID:15719068
- Zap70 (zeta-chain (TCR) associated protein kinase): Zap70<m1Saka>/Zap70<m1Saka> PMID:14647385

Phenotype: joint swelling
enlargement of the joints, usually due to an accumulation of fluid
Identifier: MP:0002936
Parent terms: is a edema; is a abnormal joint morphology
